Organism: Homo sapiens
Source: Harmonizome dataset GeneSigDB Published Gene Signatures
Set type: PubMedID
Association: gene-PubMedID associations by PubMedID of publication reporting gene signature
Measurement: association by data aggregation

Genes (28):
- CCNA1 (cyclin A1)
- CCNA2 (cyclin A2)
- CRLF1 (cytokine receptor like factor 1)
- CUL4A (cullin 4A)
- FGF5 (fibroblast growth factor 5)
- G0S2 (G0/G1 switch 2)
- H2AZ1 (H2A.Z variant histone 1)
- IL11RA (interleukin 11 receptor subunit alpha)
- IL7R (interleukin 7 receptor)
- INHBC (inhibin subunit beta C)
- LMCD1 (LIM and cysteine rich domains 1)
- MBD2 (methyl-CpG binding domain protein 2)
- MBD4 (methyl-CpG binding domain 4, DNA glycosylase)
- NASP (nuclear autoantigenic sperm protein)
- PAWR (pro-apoptotic WT1 regulator)
- PCTP (phosphatidylcholine transfer protein)
- SBF1 (SET binding factor 1)
- SIRT2 (sirtuin 2)
- SLC23A1 (solute carrier family 23 member 1)
- SNRPF (small nuclear ribonucleoprotein polypeptide F)
- STC1 (stanniocalcin 1)
- SURF1 (SURF1 cytochrome c oxidase assembly factor)
- TCFL5 (transcription factor like 5)
- TFDP1 (transcription factor Dp-1)
- THBS2 (thrombospondin 2)
- TYMS (thymidylate synthetase)
- VGF (VGF nerve growth factor inducible)
- ZNF277 (zinc finger protein 277)

Set: 16357148-Table1a
Study: PMID:16357148
Link: http://genesigdb.org/genesigdb/signaturedetail.jsp?signatureId=16357148-Table1a
